# RAF1 (Raf-1 proto-oncogene, serine/threonine kinase)

Organism: Homo sapiens
Source: KEA3, mentha library
Content: binding partners from mentha

Interacting proteins (191):
AARSD1, ACOX1, AGTR1, AKT1, AMER1, AR, ARRB2, BAD, BAG1, BAG2, BCL2, BCL2L1, BCL6, BIRC2, BIRC3, BIRC7, BRAF, CACYBP, CALU, CASZ1, CCT3, CCT8, CDC25A, CDC25B, CDC37,
CDK20, CFLAR, CIAO2B, CNKSR1, CNKSR2, COPS3, COPS5, COPS7A, CPS1, CRKL, DCAF8, DNAJA1, DYNLL1, DYNLL2, EEF1A1, EEF1E1, EFEMP1, EGFR, EIF3D, EMD, ERAS, FKBPL, FYCO1, FYN, GNB2,
GNG4, GPRASP2, GRB10, HERC2, HIPK4, HRAS, HSP90AA1, HSP90AB1, HSPA4, HSPA5, HSPA8, HSPD1, HUWE1, ILK, INTS10, IQCB1, IRS4, JAK1, JAK2, KRAS, KRT18, KRT19, KRT8, KSR1, LAS1L,
LATS1, LCK, LOX, LRPAP1, LTK, MAD2L1, MAP2K1, MAP2K2, MAP3K1, MAP3K5, MAPK1, MAPK3, MAPK6, MAPK7, MAPK8, MAPK8IP3, MLF1, MMS19, MOV10, MRAS, MRC2, MSH2, MYBPC1, MYC, NCAPG2,
NEDD4, NEDD4L, NFATC3, NPHP4, NPLOC4, NR3C1, NRAS, NUDCD3, NUDT14, NUP107, NUP133, NUP160, NXF1, OIP5, PACSIN3, PAK1, PAK2, PAQR3, PBK, PCDH7, PDGFRB, PDLIM2, PEBP1, PEBP4, PHB1,
PHKA2, PIN1, PKM, PPP1CC, PPP2CA, PPP2CB, PPP2R1A, PPP2R2B, PPP2R5C, PPP5C, PRKAR1A, PRKCE, PRKCZ, PRKG1, PRPF6, PSMD2, PURA, RAF1, RALGDS, RANBP9, RAP1A, RASD2, RB1, RBBP8, RBL2,
RCAN1, RFXANK, RHEB, RIPK4, RMDN3, RPGRIP1L, RRAS, RRAS2, SCNN1B, SFN, SGK1, SH3KBP1, SHOC2, SPATA7, SPRY2, SPRY4, SRC, SS18L2, STIP1, STK26, STK3, STUB1, SYNPO, TBXA2R, TIMM50,
TMEM63B, TMEM70, TSC22D3, UBE2D2, VAV1, VCP, VDAC1, WDR83, XIAP, YWHAB, YWHAE, YWHAG, YWHAH, YWHAQ, YWHAZ, YY1
